Set: U251 Cytosol Unclassified 30609389
Species: Homo sapiens
Database: Enrichr library SubCell BarCode
Set type: proteins located in a subcellular compartment
Resource: http://www.subcellbarcode.org/

Genes (2632):
FBXL17 BTBD6 PPME1 YWHAQ CSDE1 ALKBH8 PIP4K2C RGS14 PFDN1 XPA SHC4 YKT6 TRAF6 NCAPD2 ARHGEF18 APBA2 PYGB UBE2F UBXN2B TBC1D2 REXO2 EHD2 TMEM102 NPEPPS NIT2
ARFGEF1 PA2G4 EPS8L2 KYAT1 NPHP3 BLOC1S1 ARHGAP31 PGM2L1 WDR37 PTAR1 PNP MORN2 RPS6KB2 CDKN2D UNC13B PHGDH DNA2 NARS1 ALDH1A3 ADK MAPK8IP3 ZNF225 ACTMAP UBE3C NXN
IFT80 SMC2 TRMO DCTN4 DPYSL2 ENAH BABAM2 PAFAH1B3 C8orf76 ZNF529 UBFD1 COMMD6 PRPS2 IFT46 CHML MAPRE1 ANKRD52 SNX29 TTC27 EIF4H ADO UBE2V2 DMPK CAPZB TRIO
MVD MZB1 HLCS TBC1D2B UBE2M BCL10 TTF2 GYG1 PRKAB1 TGFB1I1 RFK PPP2R5D STMN1 AKR1B1 PSMB10 KATNBL1 AFMID SIK2 C2 ZYG11B STK17B RIOK3 TNFAIP8 WDR44 DUSP14
METTL6 MCRIP1 PDZD11 PSMD7 ALDH9A1 NCOA7 PPP1R2 TYW3 SAMD4A NME1-NME2 THG1L AAK1 FANCG FBXW8 BIRC2 PPM1H ACACA EXOC6 CDV3 COPA TRAPPC9 IMPA2 MAP2K5 NFKB1 PAK4
WRAP73 TARS3 PFN2 SH3RF1 ATG10 PRDX2 ELP1 GNL1 HMCES CBFB PLCB1 TRAF3IP2 CHMP1A ARHGEF10L XPOT BANF1 CAD YAE1 RRM2B UBR3 FADD RRM1 FANCC FBXO45 TBC1D4
HPX IFT52 NFKBIA RABGAP1L CTPS1 LRRC57 ANKRD44 TRIM3 KCMF1 ANXA2 ACP1 UNC45A UBE2Q1 COMMD1 KIF5A MAPRE3 NAMPT PPFIBP1 RPS6KB1 FLNB PMVK BORA SSNA1 CIAO2B MYH9
TNS2 CBLB TBCCD1 PTGES3 CHMP7 TRIM37 CNN2 ZRANB1 NAXD SAC3D1 PIK3R1 VPS29 ARRB1 PITPNA FCSK SMC4 GSK3B CLUH TTC39B BLOC1S5 RBMXL2 BLOC1S6 GNPDA2 DYNC1I2 COPS8
NACA2 TRIM32 RNF135 IDE TRAF5 UBASH3A CHAC2 FAAP100 USP13 NSFL1C DHPS UBQLN4 EZR XPO7 RIN1 PEPD C1orf53 PSMC6 EFCAB7 CAST CDC37 NTMT1 PELI1 STIP1 TNIP1
MAP3K7 CSNK2B GATD1 HYI PIK3C3 VPS35 SUGCT TK1 PHKA1 SH3GLB1 KHK PPP2R3A PAFAH1B1 AFAP1L2 PSMD10 SH3GL2 SNX17 PBK AGTPBP1 C19orf44 CA13 GNB5 DNAJB6 PSMG1 BCAR3
IRAK2 ABTB1 NKIRAS2 EEF1B2 EIPR1 CASKIN2 KBTBD4 PRIMPOL RABL6 CCDC50 OPLAH PRKCE ZNF813 GDPGP1 TIPRL MOB2 RFXANK TBC1D13 FBLIM1 PAAF1 ITFG2 ABHD14B SH2D4A DNM2 TPM1
RABIF MTAP CLEC11A PAPOLA NLE1 COPG2 BTBD19 SH3GLB2 ARAF SMAD9 PPP2R5B DDHD2 AIF1L USP45 ADA RWDD2B HINT1 NINL PDE5A TTC28 ENOPH1 TRIM5 SMYD5 TOM1L1 KNTC1
CHORDC1 ELOB PLPBP DDAH2 SCLT1 RIT1 PSME2 PKIB STAT5B LIPE CDKN1B UBA1 LYPLAL1 SGTB DCLK1 DCPS HIKESHI APRT AP3M2 MAP4 FBXO4 HERC4 GPN1 ATG3 TTI1
IPO5 ZYX GMPPA DOCK2 MRNIP WASHC2A UEVLD UBE2Z PPP1CA PM20D2 ZSWIM8 RIPOR2 PYROXD1 PPA1 CSNK1E GSPT1 MDH1 IPO7 WDR47 SDCBP FEM1C RLIG1 SYNC SOWAHC MAPK9
AFP MOCS2 ACY1 GPATCH11 ZER1 FBXO30 SCAND1 MVB12B INPP1 EIF6 GSTM2 SGK1 YWHAZ MROH1 LDHB KIF3B MSRA ZFAND2B ELMO2 ARPC5 C6orf62 TRMT13 SH3GL1 CAPZA1 MVB12A
RELB SNX15 XPO5 SNX30 GPSM1 GC ARPC3 RIC8B CDK16 POLL METTL26 SPR PPP1R7 ITIH3 CSNK1G1 BRAF CHN1 SNX21 WIPF2 TDRD7 PTPN12 PFKL LZIC KIF21A BUB1B
TCEAL4 RAB28 MTMR12 USO1 USP24 SESTD1 A2M FAHD2A TUBGCP6 PDE4B CALCOCO2 PPCS FKBPL OSTF1 CARMIL1 DUSP6 ARRDC1 FKBP1B ISOC1 KLHL22 TSC22D4 TTC4 PRKCD CDK14 ROCK2
SETD7 ARPP19 PCBP2 SLK CYREN MIF4GD GFUS DOK1 CRYL1 RNF14 ARHGEF12 SHTN1 ASB8 MAPK15 HPCAL1 PPIH RNF114 IDH1 NTAN1 OSBP2 DPCD ASPSCR1 STARD13 SKIC2 KCTD6
NOAZFP SH2B1 DENND5A GCN1 MLKL HAUS3 AHSA1 QARS ETNK2 STAT3 PIN1 FBXW2 CBS GRB10 KPNA1 NAP1L1 MAD2L1 NUB1 PSMF1 COPG1 CCDC18 ELP6 OXR1 LYSMD1 FBXO9
HSPB1 CAMSAP3 ANKRD54 MYL6 RPUSD1 DYNC2LI1 C6orf136 LCP1 TRAF1 NEK7 CARD8 NFATC3 SH2D5 IFT27 NAA25 UBAP1 AAR2 MTOR GPN3 HIF1AN USP9X IMPACT SOCS6 STK33 OTUB2
IP6K2 DAP RIGI GNB1L CFL2 UBE2C RIN3 LATS1 DDX11 KLF5 ZPR1 RABEP2 FHIP2B VASP KIFBP EIF2D STK36 SIRAL2 PHKA2 GCLC LGALSL CAPZA2 CADPS TFEB FGF1
PDCD2L SRP19 HNMT SEPTIN2 PJA2 PPP6R3 ZKSCAN5 AIMP1 ERI3 PPP6C RNH1 HARS1 ADAT3 MID1 BZW1 BNIP2 DENND6A UBE2I SERPINB1 ARAP3 PIM1 ARIH2 RALGPS2 SRM HEATR5B
HEBP1 SMG1 KCTD9 DOHH ARMH3 IGKC RHEB UBE2O GMPS YOD1 CTH N4BP2 PLS1 WIPF1 DCTN2 PDE6D MT2A PUDP RBBP9 MICAL1 PNPO MYH14 GNPDA1 WDR17 TBC1D17
DTWD2 CAMKMT IDI1 SYNJ2 TXNRD1 TNPO1 CLMB STIL EFHC1 DEF8 PPP2R1B GAPVD1 HAUS8 PARG SRRD DFFB DNAJA2 TRIM2 PLEKHM3 CLIP1 NEK1 RILPL1 UGP2 PRMT3 SMS
AFM METTL25 DIS3L2 E2F4 HPF1 STARD9 TOM1 PDCL PALM2AKAP2 ZNF395 TTC39C NMRK1 DENND10 TBK1 SPIRE2 CLASP1 AVL9 PHLPP1 MAP3K6 STARD4 GMFB ARHGEF7 PGGT1B SOD1 SPG21
TTC9C GRB2 MAP2K4 ASS1 TRIM65 TBCEL NPRL3 TRIM23 AGFG2 BRK1 BBS4 TWF2 RNF141 PAFAH1B2 RAP1GAP2 AHCYL2 GRK2 DYNLT1 TARS1 PCED1B EIF5A2 HPS1 NAGK CLIC4 MARS1
PPP2R5A METAP1 PIK3CA FNBP1L LIMD2 BKGD SEPTIN10 STARD10 TRAPPC4 PSMB3 GMFG ABR POMP USP32 IFI35 OPTN BTF3 ANK2 STK38 CIAO1 DMTN ASMTL AASDHPPT TSC1 GSK3A
FAM114A1 PFKP PXDC1 MSTO1 TXLNG PEA15 PALM MYO1E FN3K DNAJC21 PGAM2 UBE2E1 NPLOC4 CDK6 FBXL18 DYNC2I2 OVCA2 ASNS EID2 C5orf34 ESD CXorf38 FAM53B PPP1R14B PHKB
OARD1 POLR2H ZFAND1 COPS5 ELAC1 DIP2B ADH5 AAMDC RIPOR1 THADA CPTP DTWD1 TFCP2 CMTM8 CHKA ALKBH3 VHL BAX PFKFB4 ASB6 URM1 MDM4 NRBF2 CPED1 TRAPPC10
CCDC93 HAGH FERRY3 HOMER1 LRRC20 TF IPO4 STK4 TBC1D23 HECTD3 BECN1 CSE1L CTU1 TRIM68 ANAPC13 ATG101 PSMB1 TBCC ETF1 PAICS OGFR UBE2G1 CPNE1 PDLIM2 KLHL21
HPS3 GRIP1 CASP8 KIF11 RUBCN RMND5A PAK2 DENND4C TEPSIN ARF5 CFL1 RABGGTB WASL ADD2 TRADD SIRAL1 PAIP1 CCDC43 PPP3CA METTL21A HAUS7 RNF214 GMPR CC2D2A SESN2
OSBPL11 PLA2G4A FRYL NQO2 DCPH1 DCTPP1 SSU72 ANP32E NMNAT2 DDX19A NMI FER UBR7 NT5C3B MEX3C UBASH3B NUDC RNF126 LHPP GPCPD1 LIMD1 SEC24D NUDCD1 IAH1 ATP6V1D
SEC14L1 UBQLN2 PI4KB C4orf33 PLEKHF1 MRTFA RWDD3 CAPNS1 BTBD7 KYAT3 UBALD2 WDR73 SH3BP2 GSDMD VPS37B EXOC4 ANXA1 TRIP13 KATNIP HDAC4 PARP15 HEATR5A DHFR ACOT7 TRIM36
DPYD RGL2 SH3RF2 GALE IFT56 AMMECR1 DYNC1LI1 TBC1D9B PKLR KIF5C TXNDC9 SLFN11 S100A13 PREP TFG NCAPG CIP2A HELB PRPSAP2 CIAO3 PPM1B PMM2 FNBP1 UBE2E2 TIGAR
TBC1D9 FTSJ1 POLR2M TRIM9 YWHAB PCBD1 NAA15 CBR1 NPEPL1 PNMA2 COPB1 HMBS WBP2 TRIM62 CEP55 FAM114A2 SWI5 TRIM47 TPD52L1 CAMSAP1 FABP4 HTT MAST2 TECPR1 RALGAPB
PPIL3 TAOK3 UCHL3 TPT1 ATG5 ZDHHC4 SWAP70 S100A4 NME1 OCRL PPID S100A3 TRAK2 ARFIP1 CCT3 NLN AMZ2 RBP4 AKT1 EEF2 IQCB1 CFAP410 PFAS COG6 USP47
ATOX1 RNASEH2B ATG13 DIAPH1 TUBAL3 MYG1 CARNMT1 KTI12 LSM12 CRTC2 FBXO44 SNX8 CRYAB DNAJC24 PTRHD1 ABL2 FLNC WDR1 BRAP MINDY3 SPAG17 SEC24A JMJD7 GMNN PRKAG1
MARCKS NAPA DNAAF9 PRXL2B PDCL3 ABCE1 HS1BP3 UPRT ANXA5 TCP11L2 HIPK1 TNFAIP3 CHMP5 CAPN2 SDSL USP14 ADSL AHCYL1 DGKH UBE2L3 NIT1 BIN3 LYPLA2 COMMD5 TBC1D24
ERF ILRUN CAPN1 FAM110B TNPO3 STAMBP KALRN CUEDC2 BSDC1 ALS2 MTRR TBC1D14 DMXL2 CRBN PRDX1 PIH1D1 GFPT2 PRMT5 PPP6R2 PCBP1 XIAP DPH5 DPH7 CYTH1 PACS1
KIF5B GAK WASH4P NAA80 NUF2 TRDMT1 MLXIP METTL13 OSBPL6 RRM2 SASS6 CHIA STK39 PLEKHG2 ZNRF2 VCL WARS1 WWTR1 VPS50 AP3S2 EPG5 MRI1 VPS4B TYMS BLVRB
FPGT CCDC91 APBA3 ATXN10 RIMOC1 ACTR3B ISG20 TRAPPC12 NADSYN1 ZNF511 SEC23B STN1 ASCC1 EIF5A MORC4 CCNI KLC1 CCDC88A PLIN3 PLEK2 HPS5 PIK3R4 ARHGDIB ARMC6 CDC42
PPP4C GINS2 PPIP5K1 RPTOR TMCC2 HDDC3 C1orf74 RELA SH2B3 INPPL1 UBR2 TXLNA ZNF185 FSD1 MAP1B DAPK2 RNPEP GPI PGLS STK32C CCM2 TARBP1 ADISSP PGK1 TRIT1
TRPC3 PARP10 FBLN1 LTN1 UROS ACTR10 TBC1D7 DYM RAPGEF2 PDLIM4 SKA2 ACAT2 SKA3 PLA2G6 MAP2K7 OSBP FAM135A SEC24B SCOC IGHM TTC38 CFAP20 PDCD6IP EXPH5 MTMR1
USP19 DVL3 ATXN7L3B GPN2 TXNL4B GIGYF1 TBCD MAP3K5 MINDY4 EIF2B3 CCT7 CDK2 LARS1 BABAM1 UBE2N PDPK1 FSCN1 ANKRD13D VPS53 SPAG7 MBLAC1 TDP2 CIAO2A VBP1 STK25
DCUN1D5 YAP1 MAPK7 FYCO1 SIRT5 UFC1 ENC1 PREX1 ERRFI1 FBXO10 IPMK SUGT1 KIFAP3 CP CEP85 MAPK12 SHQ1 GLMN PRTFDC1 BID DHX32 PSMB6 CLEC16A SPTB CEP72
PARVB CSTB CRLF3 KIF2C APEH TCTN1 CSNK2A2 HSPA2 NDOR1 SGTA EIF1AD GTPBP1 AP3D1 NAA30 TPI1 MAP2 CARHSP1 AMPH NNMT PAIP2B NEDD1 PYCR3 IMPA1 ODC1 MPI
DYNLRB1 UFM1 NEDD9 QTRT1 BRCC3 TBC1D1 POTEJ UBE2E3 NOL3 UBE3A SNAPIN PLEKHS1 RNPEPL1 GMPPB YARS1 VAV2 IGBP1 PTP4A2 HDAC9 RSU1 GSN RNF181 MAPK6 VPS33B PLS3
PACSIN2 MYF6 GTF2A1 PITPNB UBE4B GINS1 PGM3 MIEF2 APPL1 PFKFB2 MAGI3 WDR45 KLHL25 ARFGEF3 EIF2AK1 CAP1 PAPSS1 SHROOM1 ZNF562 COTL1 SNUPN NUDCD2 KPNB1 DTX3L GSTO1
UVRAG RPS6KA3 CHRAC1 RILP APEX2 CAPG ARHGAP29 PDE4D NAA38 DUSP12 ZFAND3 GLRX LASP1 TBC1D22B EFL1 GLO1 TAB1 UXT WSB1 ADCYAP1 HECTD2 OSER1 QTRT2 DNAJC6 DPH1
ZC3H12C ELP5 IFI44 GSTP1 PBDC1 STK17A EHD1 TNPO2 KCTD12 GPD1L ARF4 TNS3 ANAPC11 RAB3IP NUDT16L1 CKS2 WASF3 DNM1L GMIP WDR62 ACAP2 CETN2 RAD23A CRYZL1 PTPN21
PMM1 CYLD CAND2 SHFL ILKAP UNC119B MLX MOCOS PEF1 CZIB UAP1L1 INPP4A CUTA DNPH1 FBXO42 TSC22D3 COMMD4 UBXN1 FNTA SUFU XPNPEP1 MASP1 MTMR14 CEP41 BRAT1
FAH MAPDA NARF TBCE YWHAE KIF13B ECD PPP1R11 UFD1 SYDE1 ATMIN PTK2 CCS TIAM2 ZNF766 CDKN3 EFHD2 GALK1 BICD2 UNC13D IFIT3 KLHL5 RADIL UBA5 COG4
ABRAXAS2 PPIA BTG1 UROD MVK SNX12 GPRASP2 MASP2 CDC34 DOP1B SIAH2 ASL RNF25 TRNT1 FHOD1 QTMAN ITPK1 IL18 CAMSAP2 AQP4 MTMR2 RTKN NCAPH MYO6 RAN
CHMP2B IQSEC2 S100A1 CEP250 HAUS2 IFIT1 MIF BPNT1 EPM2A ACBD6 CRABP2 EIF2B2 WDFY3 PREPL CACNB3 KARS1 DENND5B C11orf58 SRP54 SRR PARP9 R3HCC1 NCK1 SORBS3 VPS26A
PRKG1 CAPN15 CASP2 PANK3 SPG11 KLHL11 POLR2I NUBP1 COMMD7 AP5S1 NANP PCDH15 RICTOR AKR7A2 PLCE1 NDN DNAJC8 TBC1D25 GNPNAT1 VPS51 FHIT UBE2K SEPTIN8 FBXO7 TTC1
MAGED2 SNRK KATNB1 PKM DPP3 HMGCS1 PXN C3orf38 NUDT15 KIF7 C4orf46 IMPDH1 CREG1 AK1 PSMC5 PHKG2 CUL4A HERC3 GAPDH PRUNE1 MAPK8IP1 PARPBP MYO9A USP15 WDR4
VPS9D1 KIAA0513 WNK3 SOS1 CHKB TRIP10 CCDC6 CSK CD2AP ACTN2 CAPN7 NUBP2 RELCH PPAT IFIT5 ETV4 SH3PXD2B HAUS5 CDC37L1 RABEPK CFAP418 RTF2 TLN1 DOCK5 ACAP3
DENR ARFGAP3 CUL7 CADPS2 CCNDBP1 STK24 HSPB8 UNC45B METTL22 LRRC47 MAP1LC3A NT5C2 EML1 NSUN6 GLUL SKP1 STAM2 R3HCC1L CTC1 CAPS2 PPIP5K2 NAP1L4 NUDT14 PPP2R5E TRPC4AP
ZUP1 MLST8 SAMD9 RANGRF NAXE SERGEF ANKRD28 SPART NME7 ADPRM MB21D2 PTPDC1 EGLN1 PAXX ALG12 NUDT3 PAPSS2 GBP5 FAM107B PAK1 HBS1L HYPK TCEAL8 ZC2HC1A TBC1D15
HEBP2 CDC25C PDE7A KAZN MAP3K4 KLHL9 CDK4 OSBPL2 CHMP1B DPYSL4 INPP5E IARS1 PIN4 RBPMS GET4 TPM3 HOMER3 DPY30 TTC8 CKAP5 PSMB9 SCRN3 UAP1 CCT5 SEPTIN3
CASP9 NUP43 EEF2K NXF5 DHRS11 USP5 PDCD5 DYNC1LI2 L3MBTL1 AMN1 HACE1 ZFYVE9 SAR1B PPP3CC ATG14 CASP4 VIPAS39 PRPS1 CTPS2 ARHGAP5 TRAPPC11 MYL6B DOCK1 INPP5F CKB
TJAP1 DPP9 TSNAX SOCS7 MITD1 POT1 ZNHIT2 ASAP3 OSGEP GTF2H2 GART STK3 HAUS1 GCLM SCRN2 CYTH2 SAR1A ASNSD1 ECE2 CHEK1 PARK7 POLE3 STAMBPL1 GSDME MALT1
PACS2 SHARPIN RAPH1 HDAC7 PRPSAP1 EIF4EBP1 GSS ENSA LPP N4BP1 OAZ2 LPXN RPSA RAP1GDS1 KIF3A ITPKC SORD METAP2 ANXA3 COMMD2 KHNYN RB1 CEP112 GMPR2 TTL
TAF9 DTD2 PRKAB2 CDC42EP3 RABGGTA FKBP4 SERPINB8 LIMS1 ARPC1A SIRT2 DTYMK ARL6 MCTS1 CAND1 MADD CRK PITPNC1 RMC1 DNAJC9 FLII TWF1 SLC7A6OS VAT1 PPP1R13L EHD4
C2orf69 RABGAP1 WASF1 APEX1 TOGARAM1 FCHSD1 KCTD2 TXNDC17 CCDC22 RNF7 LANCL1 NAA35 CRTC3 ERCC2 KPNA2 NAT1 DCTD LACTB2 CYB5R4 FNTB RAPGEF1 PHACTR2 ARHGAP12 THOP1 ATG16L1
TRIM26 PPP6R1 PPP5C GOLGA3 RTTN PSMG2 HECTD1 CACYBP POC5 KPTN CCDC149 LCMT2 CALB2 MAP2K6 BDH2 QTGAL ADPRS SEPTIN9 DMWD ALPK1 TAGLN UBE2H ALKBH6 ENDOV DNMBP
TCAF1 MIDN GARRE1 BTBD3 PFKM SH3BGRL2 NUDT2 DVL2 ALMS1 HECTD4 MAGED1 RANGAP1 S100A16 ST13 UBLCP1 CRIP2 DCTN1 TSPYL2 JPT2 TBCK CRKL EIF3K ATP6V1H EEF1D RGS10
MAPK3 OTULIN SBDS DNAJB4 AGFG1 LCMT1 BIRC6 TMOD3 CORO1A HEATR6 NCDN STON1 TP53RK RIOK2 NBEAL2 BLMH TUBB GBE1 DNM3 SMYD4 C9orf40 RASA1 RTCA FAM168A FANCA
AIMP2 ANKRD49 ANKDD1A USP40 VPS13D KATNA1 TUBB1 TRMT44 PRR5L ERCC6L AP5M1 KCTD7 TOB1 VPS52 ATG7 ZFYVE19 CEP20 PELI2 FBXO17 ARHGEF6 WDR7 APPBP2 PIK3R3 TCEA1 SRA1
TCP11L1 NTAQ1 MAN2C1 IQGAP1 TSG101 ACSS2 TUBB4B TUBB6 MTM1 NDRG2 WIPI1 HGF HMGB2 RSPH4A MAP1S ARPC5L CD68 ARHGAP26 CTU2 CASP6 LYPLA1 FN3KRP NISCH FBXL5 MAPK14
SNF8 APPL2 RTL10 PRKAG2 TSTD2 DCTN6 FAM151B PHAF1 USP8 FABP5 AKR1C3 LYST GARS1 ALKBH4 C1orf198 KCNAB2 ANKRD16 KLHL4 CCDC102A PPM1F SNX24 CFAP36 ATG12 IPO8 TYMP
LIX1L GFPT1 TGDS MELK VPS37C ACTR3 BACH1 TIFA ARL2BP DUSP3 PPP2R2A TDG BCAT1 WDCP GMDS SKIC3 RNF123 PLCG1 STAT2 KCTD4 PDE1C HOOK3 MTR UBA6 ELP3
GRK3 SEPTIN7 SACK1D KPNA5 NKIRAS1 PARVA HDAC8 BLVRA RIC8A CIAPIN1 BCAS3 AAMP UGDH ULK3 BBLN SAMTOR GSTA4 TRAF2 RCHY1 TUBB2A H3-4 DEPDC7 GSPT2 BTBD10 ZCCHC2
SHMT1 EEF1A2 PDCD4 CAP2 PPCDC ITPA ALB TP53I3 PDZRN3 ENO2 DMXL1 GGPS1 DGKA FEM1A EEF1G CCT6A NQO1 NRBP2 G6PD ARPC1B SETD6 ALDOA RNF34 UCK1 CPNE3
TSEN15 KLHL27 PCMT1 RBCK1 NMT2 UNC119 PPP2R3B TSC22D2 COASY EIF2AK4 LTA4H DLGAP5 PGM1 DTNBP1 ACTR1A ZWINT PSME1 CSRP3 SERPIND1 CDAN1 KLC2 PDCD10 TTLL12 SKA1 KIF13A
ANKRD40 CBR3 CARS1 GEM ARHGEF11 PASK PPP2R1A FAM53C HPS6 SMYD3 AMD1 ALDH7A1 HSPA8 PAK3 PSMD14 CRMP1 VPS28 UBAP2 CLNS1A DARS1 NEDD4 LMCD1 HDAC6 NFKBIE CYBA
ATP6V1B2 DENND1A CHMP3 ATG4C KPNA4 TRIP6 SYAP1 S100B DYNC1H1 MEMO1 IRAK4 STAT1 BLTP3A TKFC MYL9 CCDC25 GUK1 DLG4 PDXK NADK SYNRG HSPBP1 DCAF16 EEF1E1 DGKZ
LDOC1 KLC4 ANXA7 IRF5 EHBP1 SAMD4B KLHL13 AP5Z1 ACO1 AKR1B10 CHD1L IRS2 FHIP2A GIT1 SNX2 PIEZO2 CNDP2 ENO1 EPRS1 CAB39 NDC80 RIN2 FOXF2 UBE2B PRKAA1
CPNE2 SRXN1 TRAPPC2L CDK5 KBTBD2 OXSR1 CTIF WDSUB1 ARRB2 FAM50A RNASEL AAGAB RBX1 PDCD6 FPGS ARL3 RNF31 SNX5 COPS4 ARPC2 TCEAL3 WHAMM ACTR2 C1orf50 DUT
IRGQ PNPLA2 CAMK1D VPS36 DACT1 CEP97 RHPN2 AKTIP ATP6V1E1 AKAP10 C21orf91 PTMS FASN CCDC57 SMAD2 RADX ACTR1B MTMR3 CHMP4A PGPEP1 TACC2 NT5DC1 BICD1 ARHGAP35 DCUN1D4
TOMM34 TMEM263 ROCK1 NUDCD3 LIMK1 PRKCI PTPN23 UMAD1 APAF1 PDLIM5 TPM2 DENND4B ELOF1 PSME4 MYH11 GPATCH2 MAP4K2 DSTN CAMKK1 USP4 SESN3 STAP2 ANKRD39 TMA7 VNN2
SMAD1 CAMTA2 PALLD NPHP1 PLEKHG5 PCNA PNMA1 BZW2 IVNS1ABP C19orf12 THUMPD3 DNPEP RPIA GAMT WDR53 TUFT1 SOCS4 RPAIN TNKS2 IQGAP3 DBNL RASSF8 ARL2 WWC2 TATDN3
SH3BGRL3 ERC1 COMMD3 DNAAF2 NELL2 ILK MAPKAP1 STX1A DNAJB1 CCDC186 HDDC2 EVI5L CNN3 BROX CRADD FTO UBXN6 DYNLT3 ICA1L PDXP UBALD1 STK38L GOT1 TRIM25 ABTB2
CWF19L1 CEP78 UBE2R2 SPAG9 KATNAL1 DCTN3 MAPRE2 IST1 CAMK2G STYX GADD45A ANXA6 UBE2S SLC25A33 DNAJA1 NUDT1 NAT9 CALCOCO1 BOLA1 NUDT18 ROGDI NHLRC2 TBC1D8B PANK4 RBP1
AIP MID1IP1 KRT81 MAP2K1 USP35 XYLB AKR1A1 LIMK2 MAPKAPK2 DNAJA4 KLHL42 TOLLIP DOCK4 YRDC HK2 STXBP4 PTPA SH3RF3 COG3 PEX19 HSP90AB1 GABARAPL1 MAPK8 IQSEC1 HOMER2
PANK1 PCYT2 KIF15 PIDD1 BPGM TECPR2 IFT22 UBE3D ASAP1 PPP2R2D HEMK2 CA2 IRS1 STRAP UMPS GSTCD OGA RASSF4 SPA17 PSMA7 TRMT112 PRKCA VPS25 UCHL1 FDPS
QDPR NCKIPSD GALM CASP3 PLIN2 TACC3 SERPINB4 MAP3K3 PRKACG ARMC9 SEC31A MMS19 UBA7 CMPK1 EIF4A1 DUSP7 SH3KBP1 PRKX TXNRD3 URGCP EHD3 WASHC2C VTA1 CHM EIF3I
LYSMD2 XPO6 WDR77 NHEJ1 PTS USP9Y CEP44 CPLANE1 PELO CCT8 SHC1 RAF1 PSMG3 INPP5B RIPK2 NECAP2 FBRSL1 SEPTIN4 DNAL1 PSMB8 GGCT IKBKG ARHGAP17 DPH2 ARHGEF28
THTPA EPPK1 FGD1 RTKN2 SPAST CCDC85C ARMCX5 EID1 NRBP1 KIAA0930 BTN2A2 NUDT5 UBE2L6 ANXA11 DPYSL3 SMG6 CLIP2 RUFY3 TMED8 IKBKB MAP4K5 CFLAR DGKQ AP3S1 PGD
DCUN1D1 LDHA DNAAF5 PEBP1 ALAD PFN1 HDHD2 CERT1 VPS37A TSN CBL GPX4 ULK2 ANAPC2 AMPD2 ACLY TRIM21 RABEP1 LAP3 RILPL2 ARAP1 KICS2 GSTT1 WSB2 ZNRD2
KLHL36 YWHAG WDR70 MYO9B RWDD2A MOCS3 WIPI2 NEK9 AKT1S1 C3 DOP1A HMGB1 LANCL2 C11orf68 SPC24 PGM2 ALDOC RCAN3 CCNB1 RCBTB1 NAA50 C2CD4C PPP1R37 MAPK1 PPM1A
PSD4 SOCS2 AKAP13 JPT1 WDR54 SNX1 ACYP2 DTX3 CDK1 DNM1 AHSG COMMD8 TELO2 TAB3 UBQLN1 IFIH1 RPE MTHFD1 FOCAD C7orf25 UBE2Q2 TATDN1 PCTP SEPTIN5 AHCY
EIF4EBP2 PSMD5 MMS22L PGP MKNK2 NAA10 GIPC1 CLASP2 NFATC2IP TNKS SYDE2 TSC2 RPAP2 UBA3 PSMD9 ANKRD13C STAM TFE3 CC2D1B GGA3 KPNA6 PPP2CB MON2 DUSP19 LRSAM1
CCT2 NEK4 SEPSECS CETN3 NRDC FGGY HEXD FBXL15 GLRX3 COPS2 RARS1 BCR DESI1 ARIH1 AZIN1 MTURN CASP7 NOB1 MAT2B PRKAA2 VCPKMT ISG15 TNFAIP2 COG1 TRAPPC3
OSCP1 ATAT1 MTHFR CSTPP1 GSR EIF2B5 GRIPAP1 TTK CRTC1 FAAH2 GALK2 SMURF2 USP21 XPO4 NBEA PPP1R12A STXBP5 LRRFIP1 CNRIP1 FAAP24 TBC1D22A KCTD21 SUMO3 AHI1 NCK2
FAF1 SPC25 ARHGEF10 TCP10L RFPL2 ZNF34 COMMD10 SFN TAB2 SMAP2 PCDHB16 GTF2A2 ESPL1 FOXO1 IRAK1 PTGR1 ECPAS DTX2 FERMT1 PFKFB3 JMJD4 NDRG1 FEZ2 MRTFB PIR
MBNL1 ARFGEF2 ZFYVE1 DCK PPM1E HAUS6 TBCB EML4 IREB2 DDI2 ASB1 PRMT7 DRG2 UBE2T PGAM1 NEMF TBC1D8 PRDX5 C12orf57 CHMP4B TBCA TMOD2 SASH1 CSRP1 ANKMY2
IPO13 PSPH IFT70A NECAP1 PPP3CB COMMD9 TTPAL LNX2 COG5 MIPOL1 MAPKAPK5 NEK3 ZBED8 SOS2 AMDHD2 PRMT2 TUBA8 GBP2 C14orf119 NPHP4 ACOT11 SH3PXD2A ZNG1B RANBP9 METTL5
RTL1 TAX1BP3 LRBA MYD88 CEP135 TCP1 CHMP2A AFTPH CRYBG3 SEPTIN6 TSTD1 KLHDC4 CNOT4 ASAP2 CMBL DTD1 TBPL1 ADSS2 SEPTIN11 MID2 LARP6 PIK3CD MAP2K2 PIK3CB LRRC28
MAPKAPK3 NDRG3 PHLPP2 LATS2 TRMT11 PCID2 IPO11 COPS7B CEP76 NAA20 DUS4L PPIL1 PPP3R1 BIN1 HAUS4 DRC8 PPP4R1 CHUK STRA13 MAF1 DNAJB5 CAMK2D ZNF428 PXK PITHD1
CMIP ELP2 TUBE1 TYW5 SPATA2 SSH3 SMYD2 PHF11 LBH GPX1 GEMIN7 NUDT16 CAMK4 DNAJC7 USP25 AP1S3 FBXL8 OSBPL10 DPP8 GLOD4 SMAD4 CCDC32 ACCS NT5C ELP4
GIT2 MGLL EEF1A1 UCK2 SMG8 PPP1R3D ZWILCH REL BLTP3B AGL DOCK7 PLEKHF2 FHL1 PARP14 DYNC2H1 ZFP36L2 MON1B PLP1 QNG1 PHYKPL SH3GL3 IPO9 PPP2R3C PTPN11 FBXL7
GGA2 CSGALNACT1 ZNF3 VPS26C RWDD4 FOXO3 GGA1 KLHDC3 MAP2K3 ATIC WNK1 UBAC1 VPS4A TSLIG3C OTUD6B TSR2 AKT3 NFKB2 REPS2 CPB2 GNE LZTFL1 VCPIP1 TMCO6 GLTP
PYGL RNF166 PLCD4 SEC14L2 KCTD20 RGS3 EDRF1 IFT25 GPHN LPIN2 NEDD4L DALRD3 FAM222B NBEAL1 C8orf88 UCHL5 RPAP1 HSBP1 L3HYPDH ARFIP2 CDC123 COPZ1 IFT74 GINS4 SCYL1
DDAH1 FBN2 AKT2 TANK SFR1 OTUB1 RBKS PID1 TRAPPC6A VAC14 PLEKHO2 ASRGL1 SPHK1 ANKS6 DCTN5 SAT2 DPYSL5 LANCL3 HSP90AA1 TUBA1C POLR2F ATG2A CCT4 DLC1 BCAR1
YWHAH UBE3B ZNF524 FAIM MED18 TIPE1 NIBAN2
